astrocyte activation
Macaca mulatta, Gene Ontology annotations

A change in morphology and behavior of an astrocyte resulting from exposure to a cytokine, chemokine, cellular ligand, or soluble factor.

Identifier: GO:0048143
Parent terms: is a glial cell activation; part of astrocyte development
Child terms with annotated genes: astrocyte activation involved in immune response (3)
Aspect: biological process
Evidence codes: IEA electronic annotation

Genes annotated directly: involved in, IEA (8):
AGER, APP, C5AR1, IFNG, IFNGR1, PSEN1, TNFRSF1A, TREM2

Further genes annotated to more specific terms (1):
GRN
